Organism: Homo sapiens
Source: miEAA, NPInter precursor

microRNAs (1):
- hsa-mir-30c-1

microRNA set: HMGXB4
